Organism: Homo sapiens
Source: miEAA, miRBase Seed family mature

microRNAs (1):
- hsa-miR-6743-3p

microRNA set: GCCGCUC
